Organism: Homo sapiens
Source: miEAA, miRTarBase mature

microRNAs (76):
- hsa-miR-1182
- hsa-miR-122-5p
- hsa-miR-1267
- hsa-miR-1296-5p
- hsa-miR-1915-5p
- hsa-miR-1976
- hsa-miR-25-3p
- hsa-miR-25-5p
- hsa-miR-3064-3p
- hsa-miR-30a-5p
- hsa-miR-30b-5p
- hsa-miR-30c-5p
- hsa-miR-30d-5p
- hsa-miR-30e-5p
- hsa-miR-3135b
- hsa-miR-3190-5p
- hsa-miR-3199
- hsa-miR-32-5p
- hsa-miR-340-3p
- hsa-miR-363-3p
- hsa-miR-3652
- hsa-miR-365a-5p
- hsa-miR-365b-5p
- hsa-miR-367-3p
- hsa-miR-367-5p
- hsa-miR-3672
- hsa-miR-377-5p
- hsa-miR-3926
- hsa-miR-3944-5p
- hsa-miR-4279
- hsa-miR-4423-5p
- hsa-miR-4430
- hsa-miR-4524a-3p
- hsa-miR-4524b-3p
- hsa-miR-4537
- hsa-miR-455-3p
- hsa-miR-4662a-5p
- hsa-miR-4676-5p
- hsa-miR-4684-5p
- hsa-miR-4715-3p
- hsa-miR-4719
- hsa-miR-4722-3p
- hsa-miR-4740-3p
- hsa-miR-4749-3p
- hsa-miR-4793-3p
- hsa-miR-504-3p
- hsa-miR-508-5p
- hsa-miR-548c-3p
- hsa-miR-548s
- hsa-miR-572
- hsa-miR-575
- hsa-miR-6086
- hsa-miR-6499-3p
- hsa-miR-6501-5p
- hsa-miR-6512-3p
- hsa-miR-6516-5p
- hsa-miR-658
- hsa-miR-6715b-3p
- hsa-miR-6720-5p
- hsa-miR-6727-3p
- hsa-miR-6747-3p
- hsa-miR-6771-3p
- hsa-miR-6812-3p
- hsa-miR-6827-3p
- hsa-miR-6849-3p
- hsa-miR-6858-3p
- hsa-miR-6864-3p
- hsa-miR-6890-3p
- hsa-miR-7156-3p
- hsa-miR-744-3p
- hsa-miR-766-3p
- hsa-miR-7703
- hsa-miR-8052
- hsa-miR-92a-3p
- hsa-miR-92b-3p
- hsa-miR-935

microRNA set: MED29
